Organism: Homo sapiens
Source: DoRothEA, low-confidence levels D and E
Confidence scale: A (highest, curated) to E (lowest, predicted from motifs or co-expression)

Confidence E, positive mode of regulation (202):
AKAP8 ANAPC4 ANGEL2 ANKRD49 AQR ASTE1 BCL2L15 C10orf88 C17orf75 CCDC122 CCDC57 CHCHD7 CLK2 COQ6 COQ7 CSTF1 CUL5 DDX20 DDX52 DGCR8 DHX57 DMAC2L EDRF1 EIF2B1 ELAC1
ELMOD2 EP400P1 ERMARD ERVK3-1 ETAA1 EWSR1 EXO5 EXOSC9 FAF2 FAIM FAM76A FBXO4 FKTN GARIN1A GEN1 GOSR1 GTF3C2 GTF3C3 GTPBP10 HELQ HNRNPA1L2 ICA1L INTS14 IPO9 KANSL2
KIN KMT5B LINS1 LTO1 LUC7L2 MASP2 MDC1 MDM4 MED23 METTL14 MFSD8 MPHOSPH10 MTCP1 MTERF1 MTHFD2L MTIF2 NCOA5 NOL11 NOL8 NOL9 NRDE2 NUP107 NUTM2D PAX6 PDIK1L
POC5 POLI POLR3F PRR22 PYROXD1 QRICH1 RAD17 RBAK RBM26 RBM45 RFC3 RMDN1 SCFD1 SCYL3 SEC22A SECISBP2 SETD4 SETD6 SGPP2 SLC25A16 SLC9A8 SMARCE1 SPDYE3 SRSF10 SUPV3L1
SUV39H1 TADA2A TARBP1 TBP TFCP2 THEM4 THUMPD1 THUMPD2 TIGD6 TIGD7 TMEM128 TMEM209 TMEM222 TMEM62 TOE1 TPH1 TRAPPC13 TSLIG1 TUBGCP5 UPF3A USP16 VMAC VN1R1 VPS33A VPS33B
WDR20 XPO4 YAE1 ZBED5 ZBTB14 ZC3HC1 ZCCHC4 ZDHHC6 ZFP3 ZFP69 ZIK1 ZMYM6 ZNF10 ZNF112 ZNF16 ZNF17 ZNF180 ZNF195 ZNF197 ZNF200 ZNF202 ZNF212 ZNF225 ZNF226 ZNF23
ZNF235 ZNF256 ZNF26 ZNF268 ZNF282 ZNF287 ZNF3 ZNF300 ZNF302 ZNF335 ZNF33A ZNF350 ZNF37A ZNF41 ZNF419 ZNF43 ZNF432 ZNF439 ZNF44 ZNF441 ZNF45 ZNF461 ZNF470 ZNF480 ZNF502
ZNF507 ZNF527 ZNF529 ZNF530 ZNF544 ZNF549 ZNF583 ZNF585B ZNF587B ZNF594 ZNF596 ZNF606 ZNF611 ZNF641 ZNF658 ZNF662 ZNF682 ZNF7 ZNF736 ZNF773 ZNF789 ZNF839 ZNF875 ZSCAN16 ZSCAN25
ZSCAN29 ZSCAN32

Transcription factor: ZNF75A (zinc finger protein 75A)
